Organism: Mus musculus
Source: Enrichr library MGI Mammalian Phenotype 2017
Set type: genes associated with a phenotype

Genes (22):
Col17a1, Col7a1, Dst, Fras1, Frem1, Grip1, Itga6, Itgb4, Jup, Krt1, Krt10, Krt14, Krt9, Ksr1, Lama3, Lamb3, Lamc2, Pdgfc, Plec, Plod3, Spink5, TP63

Gene list: MP:0001208 blistering
